detection of cell density
Canis lupus familiaris, Gene Ontology annotations

The series of events in which information about the density of cells in a population is received and converted into a molecular signal.

Identifier: GO:0060245
Parent terms: is a detection of biotic stimulus
Child terms with annotated genes: contact inhibition (5)
Aspect: biological process
Evidence codes: IEA electronic annotation

Genes annotated directly (1):
- ATF2 (activating transcription factor 2): involved in, IEA

Further genes annotated to more specific terms (5):
CDHR2, FAP, LATS2, SMO, STK3
